Organism: Mus musculus
Source: miEAA, GO Annotations indirect mature

microRNAs (62):
mmu-let-7a-5p mmu-let-7b-5p mmu-let-7c-5p mmu-let-7d-5p mmu-let-7e-5p mmu-let-7f-5p mmu-let-7g-5p mmu-let-7i-5p mmu-miR-103-3p mmu-miR-1187 mmu-miR-1198-5p mmu-miR-1199-5p mmu-miR-124-3p mmu-miR-124-5p mmu-miR-128-3p mmu-miR-136-5p mmu-miR-137-3p mmu-miR-138-5p mmu-miR-149-5p mmu-miR-155-5p mmu-miR-15a-5p mmu-miR-17-5p mmu-miR-181a-5p mmu-miR-185-5p mmu-miR-1894-5p
mmu-miR-1943-5p mmu-miR-1961 mmu-miR-202-3p mmu-miR-223-3p mmu-miR-23a-3p mmu-miR-23b-3p mmu-miR-24-3p mmu-miR-297a-5p mmu-miR-297b-5p mmu-miR-297c-5p mmu-miR-301b-3p mmu-miR-3059-5p mmu-miR-3072-3p mmu-miR-30e-5p mmu-miR-340-5p mmu-miR-344d-3p mmu-miR-344e-3p mmu-miR-3473a mmu-miR-3473c mmu-miR-34b-5p mmu-miR-410-3p mmu-miR-466a-5p mmu-miR-466d-5p mmu-miR-466e-5p mmu-miR-466i-5p
mmu-miR-466k mmu-miR-466l-5p mmu-miR-466p-5p mmu-miR-466q mmu-miR-511-3p mmu-miR-5126 mmu-miR-541-5p mmu-miR-741-3p mmu-miR-758-3p mmu-miR-882 mmu-miR-9-5p mmu-miR-98-5p

microRNA set: negative regulation of Schwann cell proliferation (GO:0010626)
